# Sleep Disorders Circadian Rhythm

Organism: Mus musculus
Source: miEAA, miRWalk Diseases mature

microRNAs (2):
- mmu-miR-132-3p
- mmu-miR-132-5p
